Organism: Homo sapiens
Source: Harmonizome dataset COSMIC Cell Line Gene Mutation Profiles
Set type: cell line
Association: gene-cell line associations by mutation of gene in cell line
Measurement: gene mutation by data aggregation

Genes (503):
ABCA3, ABCD1, ABCF1, ABLIM1, ACO1, ADAMTS12, ADAMTS18, ADCK5, ADCY3, ADGB, ADGRA3, ADGRG1, ADGRL3, AGA, AGL, AGMO, AHNAK2, AIF1, AJAP1, AKAP1, AKR1C4, ALKBH2, ALMS1, ALPL, AMDHD1,
AMZ1, ANAPC16, ANAPC5, ANKHD1, ANKHD1-EIF4EBP3, ANLN, AP2A2, APBB3, ARHGEF11, ARMC3, ARMC9, ATG2B, ATP10A, ATP11B, ATP1A2, BANK1, BAZ2B, BBS9, BCAT2, BCL9, BCL9L, BICC1, BLTP1, C3, CA11,
CA13, CACNA1B, CACNA1H, CACNA1S, CALB2, CAMSAP2, CAPN6, CARD14, CASKIN1, CAVIN2, CC2D2A, CCDC112, CCDC146, CCDC158, CCDC163, CCDC40, CCDC88A, CCDC9, CCN1, CCT4, CD163L1, CDH11, CEP72, CES5A, CFAP58,
CHAD, CHKA, CHRD, CHRM3, CHST15, CIAO1, CLASP1, CLCNKA, CLEC4E, CNGA3, CNPPD1, CNTLN, CNTN3, CNTNAP4, COL4A4, COL6A3, COL6A6, COQ2, COQ8B, CPAP, CPEB4, CRACD, CRYBB2, CSH2, CSMD3,
CTNND2, CTTN, CTU2, CUL3, CYFIP1, CYP2A13, DACH1, DAGLA, DCDC2, DECR2, DGCR8, DGKB, DHX34, DMD, DMRTB1, DMXL2, DNAH14, DNAH17, DNAH8, DNAJA4, DOCK10, DOCK6, DPP10, DUSP16, DYNC1H1,
DYRK1B, ECI2, ECPAS, EDEM2, EGF, EHD4, ELF2, ENPP6, EPHX1, EPPK1, EPS15, ERI1, ESRP1, ETAA1, FABP5, FAF2, FAM163B, FAM47C, FANCA, FARP1, FAT4, FBN2, FBXO33, FBXO34, FCER1A,
FCSK, FER1L6, FES, FGD2, FHIP2B, FHOD1, FKBP4, FLNA, FLNC, FRAS1, FRG1, FSD1L, GABRA5, GALC, GALNT10, GAS2L2, GFM2, GLO1, GLT8D2, GOLGA2, GPR173, GPRC5D, GPX1, GRAMD4, GRID1,
GRIK4, GRK4, GRK7, GSDMA, GTF2F1, GTF3C1, GTPBP3, HAO2, HCN1, HEATR5A, HENMT1, HHIPL1, HIPK3, HIVEP2, HIVEP3, HLA-B, HLA-C, HNRNPA1L2, HOXC11, HP, HPR, HS6ST1, HS6ST2, HTR7, HYDIN,
IFNL2, IFRD2, IGFALS, IL13RA2, IL18RAP, INPPL1, INSC, INTS1, IP6K3, IRAK3, IRS4, ISL2, ITGAD, ITGAX, JCAD, KCNA3, KCNJ12, KCNK4, KCNS1, KDM1A, KIF26B, KIF6, KIR2DL1, KMT2C, KRT14,
KRTAP13-4, L1CAM, LAMB2, LCN10, LCTL, LGALS8, LILRA2, LILRA3, LILRB2, LIN28A, LMBR1, LMCD1, LMTK1, LRFN2, LRP2, LRRC8A, LRRC8C, LRRCC1, LTBR, MACF1, MAEA, MAGEB10, MAN2B2, MAP3K1, MAP4K4,
MARK4, MDFIC, MDN1, MEA1, MED12L, MED14, MGAT5B, MIER3, MLXIPL, MORN3, MPL, MROH1, MTHFSD, MTRR, MUC12, MUC17, MUC19, MUC4, MUC5AC, MUC5B, MXRA8, MYBPH, MYH15, MYH3, MYLK,
MYO5C, MYOG, NAA25, NAT10, NAXE, NBPF10, NBPF9, NCKAP1L, NDE1, NEK1, NF1, NFATC2, NFE2L2, NFKBIB, NFYC, NGFR, NIF3L1, NLRC5, NLRP5, NMNAT3, NPHS1, NRP1, NSD2, OMG, OR10Q1,
OR14J1, OR4L1, OR6V1, OR8K1, ORC5, OSBPL5, OTOF, PADI1, PAPPA, PARN, PARP8, PCDH18, PCDHAC1, PCDHGA1, PCDHGA5, PCDHGB1, PCDHGB4, PDE11A, PDRG1, PDXDC2P-NPIPB14P, PDZD2, PDZRN3, PFAS, PHC1, PHF20L1,
PHOX2B, PIAS3, PIEZO1, PIK3CA, PIK3CG, PKD1, PKN2, PLA2R1, PLEKHA5, PLEKHG1, PLEKHG2, PLXNA2, POLG2, POLR3A, POM121C, PPEF2, PPFIA4, PPM1H, PPP2R5D, PRAMEF11, PRAMEF2, PRDM9, PRKCG, PRKDC, PRLR,
PRPH, PRR4, PSG6, PTPN1, PTPRB, PTPRE, PUM2, RAB28, RADIL, RARS2, RBM15, RBM19, RBM27, REEP6, RELT, REST, RHPN2, RIMBP2, ROBO3, ROS1, RTN4, RYR1, RYR3, SACK1B, SALL2,
SCAF4, SCAMP5, SCN8A, SDK2, SEMA4F, SEPTIN3, SERPINB5, SGTA, SH2D4B, SH3BP4, SHANK1, SHROOM3, SIK3, SIL1, SIM2, SIRPA, SLC16A7, SLC25A30, SLC27A3, SLC35G5, SLC36A2, SLC44A5, SLC5A6, SLC7A4, SLCO1C1,
SLCO5A1, SLX4, SMARCAL1, SMC1A, SNAP29, SPTBN5, SRCAP, SSC5D, ST6GAL1, ST6GALNAC5, ST8SIA2, STAB2, STK32C, STK36, STK4, STX1B, STX5, STXBP5L, SUN1, SVOPL, SYNE1, SYNE2, TAP2, TARS2, TAS2R1,
TBC1D22A, TBC1D22B, TBC1D26, TBC1D8, TBL2, TBX20, TCF12, TCHH, TEK, TENM4, THOC1, THSD7B, TIAM2, TIE1, TMEM178A, TMOD2, TNFAIP2, TNFRSF12A, TNP1, TNXB, TOM1L1, TP53, TPCN1, TPPP3, TPSD1,
TRAK1, TRAPPC10, TRIM3, TRPA1, TRUB2, TSHZ3, TSPYL1, TTN, TUBB8, TXNDC11, UBE2D4, UCHL5, USP16, USP21, USP34, USP36, VCAN, VCL, VIRMA, VPS13B, VPS13C, WASHC2C, WDFY4, WDR59, WDR73,
WLS, WWC2, YEATS2, ZACN, ZC3H8, ZFYVE19, ZFYVE28, ZNF138, ZNF143, ZNF19, ZNF213, ZNF223, ZNF229, ZNF257, ZNF274, ZNF281, ZNF292, ZNF394, ZNF414, ZNF440, ZNF443, ZNF462, ZNF639, ZNF74, ZNF778,
ZNF790, ZNF804B, ZSCAN20

Gene list: RERF-LC-SQ1
cell line derived from lung (Cancer Cell Line Encyclopedia)
